GO0016409 palmitoyltransferase activity
Homo sapiens, miEAA, miRWalk GO mature

microRNAs (13):
hsa-miR-877-3p, hsa-miR-215-5p, hsa-miR-148b-3p, hsa-miR-335-5p, hsa-miR-98-5p, hsa-miR-122-5p, hsa-miR-193b-3p, hsa-miR-192-5p, hsa-miR-132-3p, hsa-miR-7-5p, hsa-miR-26b-5p, hsa-miR-615-3p, hsa-miR-1229-3p
